Mitochondrial complex iv - testis-specific variant (MCIV-T)
Drosophila melanogaster, FlyBase gene groups

Identifier: FBgg0001840
Parent terms: subgroup of Mitochondrial oxphos complex variants (OXPHOS-V)

Members (15):
- COX8 (Cytochrome c oxidase subunit 8)
- COX6B (Cytochrome c oxidase subunit 6B)
- mt:CoII (mitochondrial Cytochrome c oxidase subunit II)
- COX7AL (Cytochrome c oxidase subunit 7A-like)
- COX4L (Cytochrome c oxidase subunit 4-like)
- COX5BL (Cytochrome c oxidase subunit 5B-like)
- mt:CoIII (mitochondrial Cytochrome c oxidase subunit III)
- COX6AL2 (Cytochrome c oxidase subunit 6A-like 2)
- ND-MLRQ (NADH dehydrogenase (ubiquinone) MLRQ subunit)
- COX7CL (Cytochrome c oxidase subunit 7C-like)
- COX7B (Cytochrome c oxidase subunit 7B)
- COX6AL (Cytochrome c oxidase subunit 6A-like)
- COX6CL (Cytochrome c oxidase subunit 6C-like)
- mt:CoI (mitochondrial Cytochrome c oxidase subunit I)
- COX5A (Cytochrome c oxidase subunit 5A)
